Organism: Rattus norvegicus
Source: Alliance of Genome Resources disease annotations
Evidence codes: IEA electronic annotation

Associated genes (1):
- Rnf43 (ring finger protein 43): implicated via orthology, IEA based on RNF43 (Hsa)

Disease: villous adenoma
An adenoma that is located in the colon and other places in the gastrointestinal tract and sometimes in other parts of the body.
Identifier: DOID:0050869
Synonyms: villous adenomas
Parent terms: is a adenoma
